Organism: Danio rerio
Source: Gene Ontology annotations
Aspect: biological process
Evidence codes: IBA biological aspect of ancestor; IMP mutant phenotype

Genes annotated directly (2):
- smc1b (structural maintenance of chromosomes 1B): acts upstream of or within, IMP PMID:34434933
- wee2: involved in, IBA

GO term: regulation of meiosis I
Any process that modulates the rate, frequency, or extent of meiosis I, a cell cycle process comprising the steps by which a cell progresses through the first phase of meiosis, in which cells divide and homologous chromosomes are paired and segregated from each other, producing two daughter cells.
Identifier: GO:0060631
Parent terms: is a regulation of meiotic nuclear division
Regulates: regulates meiosis I
